Organism: Canis lupus familiaris
Source: Gene Ontology annotations
Aspect: cellular component
Evidence codes: IBA biological aspect of ancestor; IEA electronic annotation

Genes annotated directly (3):
- STAM2 (signal transducing adaptor molecule 2): part of, IEA
- STAM (signal transducing adaptor molecule): part of, IBA; IEA
- HGS (hepatocyte growth factor-regulated tyrosine kinase substrate): part of, IEA

GO term: ESCRT-0 complex
A protein complex required for the recycling of Golgi proteins, formation of lumenal membranes and sorting of ubiquitinated proteins into those membranes. This complex includes Vps1p and Hse1p in yeast and the Hrs and STAM proteins in mammals.
Identifier: GO:0033565
Synonyms: Hrs/STAM complex; Vps27p-Hse1p complex
Parent terms: is a ESCRT complex
